Organism: Homo sapiens
Source: miEAA, miRTarBase mature

microRNAs (1):
hsa-miR-187-3p

microRNA set: S100A4
